# Encephalomyelitis

Organism: Mus musculus
Source: miEAA, miRWalk Diseases mature

microRNAs (2):
mmu-miR-326-3p mmu-miR-124-3p
